# HP_ABNORMAL_T_CELL_APOPTOSIS

Organism: Homo sapiens
Source: MSigDB 2026.2.Hs, Human Phenotype Ontology

Abnormal T cell apoptosis. Abnormal apoptosis by peripheral blood T cells in an in vitro culture, compared to a healthy control sample. May be either spontaneous, induced by UV, X-ray, FasL or other agens. Commonly measured by surface expression of phosphatidyl serine labelled by Annexin V, but other methods such as staning of cleaved Caspases may be used by different laboratories. [https://orcid.org/0000-0002-0736-9199, PMID:17562483]

Members (5):
- CASP10 (caspase 10)
- FAS (Fas cell surface death receptor)
- NRAS (NRAS proto-oncogene, GTPase)
- FASLG (Fas ligand)
- CASP8 (caspase 8)

Exact source: HP:0030886
